Organism: Mus musculus
Source: miEAA, GO Annotations indirect mature

microRNAs (13):
mmu-miR-1187 mmu-miR-431-5p mmu-miR-466a-5p mmu-miR-466b-5p mmu-miR-466c-5p mmu-miR-466d-5p mmu-miR-466e-5p mmu-miR-466i-5p mmu-miR-466k mmu-miR-466l-5p mmu-miR-466o-5p mmu-miR-466p-5p mmu-miR-669e-5p

microRNA set: GTP 3',8'-cyclase activity (GO:0061798)
